Gene set: mek2
Species: Homo sapiens
Database: Harmonizome dataset GeneRIF Biological Term Annotations
Set type: biological term
Association: gene-biological term associations from literature-supported statements describing functions of genes
Measurement: association by literature curation

Genes (16):
ARHGAP8, BRAF, CDH1, CEBPB, CLDN1, DLG1, HRAS, IQGAP1, KRAS, MAP2K1, MAP2K2, MAPK1, MAPK3, PIN1, RAF1, RRM2B
